# cytisine

Organism: Homo sapiens
Source: Probes & Drugs

Targets (5):
- CHRNA9 (cholinergic receptor nicotinic alpha 9 subunit): biochemical pActivity 6.72
- CHRNA4 (cholinergic receptor nicotinic alpha 4 subunit): biochemical pActivity 8.12
- CHRNA2 (cholinergic receptor nicotinic alpha 2 subunit): biochemical pActivity 9.27
- CHRNA7 (cholinergic receptor nicotinic alpha 7 subunit): biochemical pActivity 6.59
- CHRNA3 (cholinergic receptor nicotinic alpha 3 subunit): biochemical pActivity 6.99
